Disease: mucopolysaccharidosis II
Species: Homo sapiens
Database: Alliance of Genome Resources disease annotations
Description: A mucopolysaccharidosis characterized by a deficiency of the lysosomal enzyme iduronate sulfatase.
Identifier: DOID:12799
Synonyms: deficiency of iduronate-2-sulphatase; Hunter's syndrome; Hunter syndrome; Hunter syndrome, gargoylism; I2S Deficiency; IDS deficiency
Parent terms: is a mucopolysaccharidosis; is a X-Linked Intellectual Developmental Disorders
Evidence codes: IAGP association of genotype and phenotype; IEA electronic annotation

Associated genes (1):
- IDS (iduronate 2-sulfatase): implicated, IAGP PMID:1550586; IAGP PMID:27146977; IAGP | implicated via orthology, IEA based on Ids (Mmu), ids (Dre)
